acetylleucyl-leucyl-norleucinal
Homo sapiens, Probes & Drugs

Targets (8):
- RORC (RAR related orphan receptor C): biochemical pActivity 5.65
- IMPA1 (inositol monophosphatase 1): biochemical pActivity 6.3
- PSMB: inhibitor; covalent
- CAPN1 (calpain 1): biochemical pActivity 6.72
- REP: biochemical pActivity 5.54
- CAPNS1 (calpain small subunit 1): biochemical pActivity 5.16
- CTSB (cathepsin B): biochemical pActivity 6.82
- CTSL (cathepsin L): inhibitor; biochemical pActivity 10.19
